Organism: Danio rerio
Source: Alliance of Genome Resources disease annotations
Evidence codes: IEA electronic annotation

Associated genes (2):
- myo6a (myosin VIa): implicated via orthology, IEA based on MYO6 (Hsa), Myo6 (Mmu)
- myo6b (myosin VIb): implicated via orthology, IEA based on MYO6 (Hsa), Myo6 (Mmu)

Disease: autosomal dominant nonsyndromic deafness 22
An autosomal dominant nonsyndromic deafness that is characterized by postlingual onset with high frequency progressive hearing loss and has material basis in mutation in the MYO6 gene on chromosome 6q14.
Identifier: DOID:0110552
Synonyms: autosomal dominant deafness 22; AUTOSOMAL DOMINANT NONSYNDROMIC HEARING LOSS 22; deafness, autosomal dominant nonsyndromic sensorineural 22; DFNA 22; DFNA22
Parent terms: is a autosomal dominant nonsyndromic deafness; is a familial hypertrophic cardiomyopathy
